# hsa-miR-4483

Organism: Homo sapiens
Source: Harmonizome dataset TargetScan Predicted Nonconserved microRNA Targets
Set type: microRNA
Association: target gene-microRNA associations predicted using nonconserved miRNA seed sequences
Measurement: association by computational motif search

Genes (550):
ARL6IP5, FLNA, NXF2, TGIF2-RAB5IF, ROPN1, MCMDC2, MDM4, ZMYND8, MAPK6, SLC25A34, LIMS1, UGT2B28, TMEM217, NXF2B, ASCC1, HSBP1L1, FUT5, KLF13, SYDE2, TEX29, TPH1, RAB5IF, USP9X, NMUR1, GCNT4,
PLCE1, GPR55, UGT2B10, ITIH4, UGT2B7, RNF31, KIF14, PPP3R2, ATE1, ACER1, TAFA4, FGA, ERMP1, ATF5, PPP1R9B, ZSCAN9, PCTP, HERC6, KCNH4, PDZRN3, KRTAP5-6, RPH3A, MASP1, STK16, TCF7,
DTNBP1, SMR3A, CHRNB4, ZC3HC1, NAGLU, C9orf152, C10orf90, ZNF80, MICU1, VPS13B, FAM124A, ERI1, TAB2, LINC01565, DISC1, FBXO25, ACACB, GATA5, UBE2J1, SYT4, PDZK1IP1, COBL, CD276, NUDC, KCNJ10,
AXIN1, CD177, PCP4L1, DTD2, DUT, ALDH3B1, PATZ1, FZD6, SEMA4B, PLD6, CD37, GRAMD2A, SGK2, CAPN11, ALPI, SMYD1, ABCC1, SNX19, VGLL4, PHF8, RSAD1, SLC25A48, FBXO41, CXCL9, THG1L,
CXorf38, POGZ, STEAP1B, FAM89B, MCCD1, SLC27A4, SH3BGRL2, TPI1, SLCO3A1, SLC68A1, NXN, ZBED3, PLXND1, CST4, KRT7, CAND2, KRT1, CD302, ANXA6, TMEM186, DUOX2, GTF3C1, RGL3, HECTD4, GABRA5,
NUP188, SOX14, TMTC1, C5orf63, SANBR, PHACTR1, KCNAB2, FOXL1, DNAJC6, MRAP2, POLD4, RIMS2, TMEM61, ABCA2, ZNF287, CNOT4, C1orf116, EFS, PRDM15, CAPN5, VPS13C, LY75-CD302, GLI3, ANKRD39, PKHD1,
TMEM54, ZNF385B, MLX, MED13L, MMP19, OPA3, KCNIP4, TPM2, MAVS, DNALI1, TRIL, LYPD6, SLC5A9, CDC42SE1, XPNPEP2, SEC16A, LPCAT2, KCNMA1, SVOP, EGR4, CTSF, APBA2, SORCS1, TEX22, HPN,
CST1, RANBP3L, PAG1, C3orf18, NOTCH3, RPS6KL1, PPM1L, ZNF207, FCRLA, PTMA, PRR29, LDOC1, NCKAP5L, PIGL, PLVAP, ASTE1, RBBP8NL, CLTCL1, RALGPS1, RNFT1, EEF1AKMT3, AMZ1, TNXB, FAM218A, CGNL1,
LTB4R, SART3, MEAK7, PALLD, GPI, GLIS2, MX2, C20orf141, EGR2, AVPR1A, ZNF716, SLC9B2, ZMYND10, NUTM2D, FAM120AOS, TASOR2, TM4SF18, TACO1, INA, TLK1, SRGAP3, LEMD2, HSPA12B, RTL8A, PTPN23,
SPRYD7, GTSE1, MKI67, KANSL1L, VAMP1, SLC22A23, ACVR1, KIAA0930, DCTN5, THAP5, NRXN3, ANTXR1, CALB2, TM4SF1, EIF2AK2, TIMM8B, CHAC1, UCK2, PLAAT5, GFUS, RAB3D, THBS1, ZNF460, ADRA1D, CNR1,
ARHGAP27, BNIP3L, RTL8C, DGAT1, TOM1, RPL10, TIGAR, NRG4, RASGEF1C, CACTIN, SPECC1, S1PR1, PRR34, NXPH3, RGMB, HID1, AIPL1, RHOF, LINC03122, SLC26A11, CMTM6, ANO6, MRPL14, ZSCAN30, MTRNR2L7,
CYLC2, NGLY1, CCDC150, CABP5, GLG1, TTC9, STARD8, SLC6A4, GRIK3, SNX20, NAAA, PABPN1, GPR179, LZTR1, KIF11, KLF11, SOX5, BCL2L2-PABPN1, ENOSF1, ABHD12, SIRPA, EIF5AL1, TEX35, FOXO3, IFT70A,
AHNAK, SLC23A2, PPARGC1A, CD27, PVR, CAVIN1, TSTD3P, GBP2, GBP1, COA7, ACSL4, METTL9, ABCC12, CELF1, TNNI1, RAB14, SH2D1B, GJD3, FOXI1, IRAG1, HNF4G, SELP, RANBP3, KLK15, RBM25,
KCNE1, GIT2, MFAP3L, NCCRP1, PLBD2, MAP3K13, COQ5, ERC1, ANAPC13, TMEM11, IFI44L, NPLOC4, ULK2, MPV17L, XRCC2, VWDE, FAM89A, OTUB2, NOS3, PRR11, ZNRF3, CAMSAP2, DNAL1, ZBED11, RAB3IP,
TENT5A, CCDC9B, DMKN, GCN1, ALDH4A1, FLT4, WNT2, FSTL3, ZNF90, SEC14L1, USO1, ZNF225, ZNF140, AXDND1, NRIP2, CD48, MAL, SKAP2, FMO2, SENP1, CEND1, CC2D2A, SORCS2, C14orf180, KRTAP2-4,
C5orf52, IL23A, PSMD5, BCLAF3, GPD1, TACR3, TMC7, WDR82, TMEM242, RRAGD, RTL9, MTRF1L, C1QTNF6, SMARCC1, ZNF589, SLC9A1, PTPRR, H1-6, IFNL2, B4GALNT1, GSPT2, FAM110B, ZPBP2, SSH1, TRA2A,
SYT15, ATP6V0C, CCN2, ETNK2, DAB2, TBR1, CCL21, GRAP, UBE2V1, PEDS1-UBE2V1, GPCPD1, CEP19, DUS4L, H2BC11, FAM120A, H2BC4, H2BC7, LRPAP1, EHBP1, SPATA18, CSTA, TTC7A, H2AC20, METTL6, TMEM143,
NCAM1, STX3, HES7, AP5Z1, ATAD3C, SLITRK3, H3C10, MSL3, LRRC34, EME1, NOG, HMGA2, PPP6R3, KCNK17, TMEM161B, IGF2BP1, GOLM1, RAB37, ITGBL1, ZNF688, UNC5B, RCCD1, H3C15, FABP2, SDHC,
KIAA0753, HLF, RNF11, NME4, MUC22, PRMT2, TRIM40, UBE2O, HERC1, SLC46A1, H3C14, ADAMTSL4, ZBTB14, DCLRE1C, MKRN1, DAGLA, RC3H1, ZSCAN23, PKD1L1, PDE4C, OXTR, COPS6, NFIC, HPS5, VAX1,
KIFBP, ZMYM1, ZNF614, PAPPA2, RLIM, MAP1A, CD74, F2R, RO60, FGF12, LAMA5, CCDC169, NSMAF, ATP11A, C3orf62, HCN3, PRAF2, PODXL, CES3, SOST, CHRNE, MARCHF11, MTRNR2L1, LNP1, ZNF577,
H1-4, PLPPR2, RDH12, H2BC10, LCK, NPY, CIAPIN1, KRTAP4-7, H2BC26, ARMCX6, RORC, ZSWIM1, ALDOB, IL1RAP, BMERB1, MDFIC, RCAN3, STK3, SOHLH2, APPL2, TIMMDC1, GLT1D1, SHISA7, TRIM59, VSTM2A,
PPP1R12B, SMCP, GABRR1, CCDC169-SOHLH2, PRKCSH, TMEM253, VSTM4, YIF1B, ATP5MJ, CMTR1, INTS14, TIAM1, SLC8A1, PLXNB2, INAVA, DTX4, EI24, KIF16B, CRX, PAPLN, SPR, PAX5, CRHR1, SLC11A1, FAM193A

Link: http://www.targetscan.org/cgi-bin/targetscan/vert_70/targetscan.cgi?mirg=hsa-miR-4483
